Transcription factor: ZNF549 (zinc finger protein 549)
Species: Homo sapiens
Database: ChEA3 tissue library, ovary
Content: genes co-expressed with the factor in samples of this tissue

Co-expressed genes (300):
CATIP, PLEKHD1, C4orf36, BPIFA3, MTCO1P25, LRRC74BNL, RNFT2, DUSP28, ZNF667, TPTEP1, PSPN, ITK, PCDHB1, PRR23C, NIM1K, AL023806.1, LYPLA2P2, ZNF347, PDCD6IPP2, BCO2, OR51G2, FRMPD1, SLC4A1, IL40, LRTOMT,
LMX1A, AC009060.2, MSS51, RAD51D, ZNF554, POMZP3, TMEM78, ZNF544, ENO1P2, ZNF677, RP11-206P5.1, TERB1, CCDC170, RP11-44M6.3, KIF4B, TNPO1P3, LILRB5, SCN2B, CFAP69, CTB-167G5.6, MAN1C1, RP11-38O23.4, VPS33A, CENPIP1, HSPB9,
FSAF1, UTY, MORC4, RP11-261C10.8, FSCB, RP5-828K20.1, CLEC7A, ZSCAN12, CTD-2057J6.2, SLC6A3, AC112198.1, RP11-635O16.1, RBM22P1, IGBP1P3, RAC1P6, TMPRSS11BNL, TTC23, ALOX12P1, RP11-277I20.3, DSTNP4, CNOT7P2, DEFA10P, ZNF726, OR10AB1P, ZNF835,
ENO1P3, COL6A4P2, SEC14L6, NAT8B, NOC2LP2, AC009274.6, RPL23AP93, ZNF546, ACE3P, MRPL48P1, SLC25A16, IGBP1P5, AC005255.6, ABCB10P1, LINC03042, CLIC4P1, MARCKSL1P2, HEMK1, NPAP1P2, OR7E101P, SNTG1, PGBD4, GABRA2, GJD4, RP11-96L14.7,
MSNP1, KRT18P57, FOXR2, IL17RD, SUGT1P2, MRLN, VMAC, C22orf15, VN1R1, TCTN1, DUX4L51, TMEM169, RHOT1P1, ZNF676, QRSL1P3, SNRPD1, RSKR, GJD2, CFL1P2, IDO2, ZNF385C, TMEM213, RP11-611L7.2, GAPDHP75, SLITRK5,
TRIM7, EIF4A1P8, AGBL2, DPY19L2P2, SERF1A, CACNG8, ZNF70, THAP6, TRIM22, RP11-357K9.2, CELF5, INO80C, FAM90A27P, ZNF669, CTSW, ZNF324B, CEP57L1, RP11-354K4.1, ZNF683, SH2D3A, FBXW10, GLIPR1L2, ZNF773, DYNC2LI1, SPATA7,
CEP41, HNRNPA1P68, ZC3H11D, PRR19, DYNAP, AC073065.3, MTCO1P55, SLC26A8, MYOCD, DMAC2L, ERCC4, AC074141.1, PALM2AKAP2, AL354828.1, CCDC116, CFAP97D1, C5AR2, PEX26, CEACAM22P, TBX6, NYX, PCBD2, GFOD2, PRAMEF2, CWH43,
SLC25A45, UTS2B, RPL23AP32, RPL23AP34, KDSR, AC024560.3, RP1-296G17.3, LILRA2, LYPD5, MTND5P11, WDR31, CNPY4, POFUT3, CNOT2, RPP14, RP11-578O24.2, AC073333.1, ZBTB8A, RP11-1264N5.1, FAM177A1, SPATA3, OR2AT4, RP11-700P18.1, RP11-390M11.1, RFT1,
SSTR2, AF111168.1, CA14, RALGPS1, HSH2D, GPR137C, ZP4, ZNF19, PLEKHA3, TNPO1P2, KCNK6, CUZD1, CT45A11P, RP11-497H16.5, RCC2P7, PTGES3L, NCR3, TRIM6, TAS2R43, RPS20P22, MOGAT3, HVCN1, ZNF766, RP11-454F8.2, SCGB3A2,
GPRASP1, PPM1M, ZNF532, KYAT3, MGC2752, AL049794.1, FHIT, ADAMTSL3, CFLAR, CALHM5, HMGB1P27, RP11-434D2.9, DCSTAMP, ALG14, CKAP2L, PCNX2, PRSS40A, TMEM182, EYS, HYKK, MFAP1, BRWD1, IZUMO2, REPS2, FAM221A,
PCCA, ZNF302, CDC73, DNAJC5B, HMGB3P8, RP11-820K3.2, RP11-307A17.2, TMEM45A, BNIP3P41, PTPN6, NDUFV3, PDHX, CICP27, AL353662.1, ZCCHC8, APOBEC3C, SULT1B1, NDUFA5P11, PTPN18, RP11-561O4.1, LRRC2, FTO, CD300E, AC111200.2, CFAP221,
KLK2, MDM4, MPHOSPH9, MED9, HTN1, TMEM212, C2orf92, MTRFR, WDPCP, TMEM231, ACTR3C, AC011242.5, KCNJ5, RPL32P3, PLA2G6, HLA-V, NPFFR1, FAM47E, RP11-638L3.4, HRH2, ALG1L2, SVOP, KCNB1, NMUR1, ZNF329
